bacterial sepsis
Homo sapiens, Rat Genome Database disease ontology annotations

A bacterial infectious disease has material basis in Bacteria.

Identifier: DOID:0040085
Parent terms: is a bacterial infectious disease; is a Sepsis
Child terms with annotated genes: Bacteremia (181)
Evidence codes: IDA direct assay; ISO sequence orthology

Genes annotated directly (1):
- TREM1 (triggering receptor expressed on myeloid cells 1): ameliorates, ISO PMID:16960786 | exacerbates, ISO PMID:17230441 | treatment, IDA PMID:21507332

Further genes annotated to more specific terms (180):
ABCB1 ABCB11 ABCC2 ABCC8 ACE ACHE ACTC1 ADAMTS1 ADIPOQ ADIPOR2 ADRA2A AGTR1 AGTR2 AHR AKT1 ALDOA ALOX5 APOA1 APOB APOE ASL ASS1 ATF2 ATP5F1A BAX
BCHE BCL2 C3 C5AR1 CASP1 CASP3 CASP7 CASP9 CBS CCL2 CCL5 CCR1 CD14 CD40 CEBPB CFH CISH CPB2 CPS1 CRP CS CSF2 CSF3 CX3CL1 CXCL1
CXCL2 CXCL5 CXCL6 EDN1 EP300 EPHX2 EPO F12 F2 F3 F5 F7 F8 FAS FCGR2A FGA FOXP3 GCH1 GFER GHR GPT GSR HMGB1 HMGCR HMOX1
HSF1 HSPA9 HSPD1 HTR2A ICAM1 IDO1 IDO2 IFNG IGF1 IGFALS IGFBP1 IGFBP3 IGFBP5 IL10 IL13 IL17A IL1A IL1B IL1RN IL27 IL32 IL6 IRAK3 IRS1 ITGA2B
ITGB3 ITIH4 KEAP1 LBP LCN2 LPCAT1 LTC4S MAP2 MAPK14 MAPK8 MBL2 MC4R MIF MIR146A MIR155 MME MMP3 MT2A MT3 MUC2 MYH6 MYH7 NFE2L2 NFKBIA NOD2
NOS2 NOS3 NPY NR3C1 OTC PCK1 PCK2 PCSK1 PCSK2 PECAM1 PF4 PGF PLA2G7 PLAT PLAUR PPARG PRKAA1 PRKN PROC PTAFR PTGER1 PTGER2 PTGER3 PTGER4 PTGIS
PTGS2 REN SERPINC1 SERPINE1 SERPINF1 SERPING1 SLC18A3 SLC22A1 SLC22A2 SLC38A3 SLC38A5 SLC7A5 SLPI SOCS1 SOCS3 SOD2 SPARC STAT5B TBXA2R TBXAS1 TDO2 TFPI THBD TIMP3 TIRAP
TLR2 TLR4 TNF VCAM1 VWF
